Organism: Homo sapiens
Source: CellMarker 2.0
Tissue: Peripheral blood
Condition: normal

Marker genes (7):
- CD24 (CD24 molecule): experiment (PMID 27780620, 31354747)
- MS4A1 (membrane spanning 4-domains A1): reported as CD20; experiment (PMID 34594342)
- CD19 (CD19 molecule): experiment (PMID 23608739, 27780620, 31354747, 34594342)
- IgD: experiment (PMID 23608739)
- CD40LG (CD40 ligand): experiment (PMID 34594342)
- CD27 (CD27 molecule): experiment (PMID 23608739)
- CD38 (CD38 molecule): experiment (PMID 23608739, 27780620, 31354747, 34594342)

Cell type: Transitional B cell, Peripheral blood
Cell Ontology: CL:0000818
Papers: Derailed B cell homeostasis in patients with mixed connective tissue disease. Human immunology 2013 (PMID 23608739) | Variations of B cell subpopulations in peripheral blood of healthy Mexican population according to age: Relevance for diagnosis of primary immunodeficiencies. Allergologia et immunopathologia 2016 (PMID 27780620) | CD4 + CD25 + LAG3 + T Cells With a Feature of Th17 Cells Associated With Systemic Lupus Erythematosus Disease Activity. Frontiers in immunology 2019 (PMID 31354747) | Differential DNA Damage Response of Peripheral Blood Lymphocyte Populations. Frontiers in immunology 2021 (PMID 34594342)
